CYB5B (Homo sapiens): relations recorded in curated interaction databases

CYB5B interacts with ACBD5 (BioGRID) [PMID 34079125]; ACTN1 (BioGRID) [PMID 31536960]; ACTN4 (BioGRID) [PMID 31536960]; AHNAK2 (IntAct/BioGRID) [PMID 32296183]; AIFM1 (BioGRID) [PMID 34079125]; AKAP1 (BioGRID) [PMID 34079125]; ALCAM (BioGRID) [PMID 31536960]; APP (BioGRID) [PMID 21832049]; AQP6 (IntAct/BioGRID) [PMID 32296183]; ARFGEF2 (BioGRID) [PMID 33961781]; ATM (BioGRID) [PMID 33961781]; ATP12A (BioGRID) [PMID 33961781]; ATP1A1 (BioGRID) [PMID 26344197]; ATP1B3 (BioGRID) [PMID 26344197, 31536960]; ATP2A1 (BioGRID) [PMID 34079125]; ATP6V1E1 (BioGRID) [PMID 31536960]; ATP6V1H (BioGRID) [PMID 33961781]; ATR (BioGRID) [PMID 33961781]; ATRIP (BioGRID) [PMID 33961781]; BCAP31 (BioGRID) [PMID 34079125]; BCKDHA (BioGRID) [PMID 31536960]; BIK (IntAct/BioGRID) [PMID 32296183]; BNIP3L (IntAct/BioGRID) [PMID 32296183]; BOD1 (BioGRID) [PMID 33961781]; BRAT1 (BioGRID) [PMID 33961781].
CYB5B interacts with BSG (BioGRID) [PMID 31536960]; BTAF1 (BioGRID) [PMID 33961781]; BTNL9 (IntAct/BioGRID) [PMID 32296183]; C15orf48 (BioGRID) [PMID 27499296]; CANX (BioGRID) [PMID 31536960]; CAV2 (IntAct/BioGRID) [PMID 31980649]; CCDC47 (BioGRID) [PMID 26344197]; CCT2 (BioGRID) [PMID 26344197]; CD33 (IntAct/BioGRID) [PMID 32296183]; CD79A (IntAct/BioGRID) [PMID 32296183]; CDC42 (BioGRID) [PMID 31871319]; CFTR (IntAct) [PMID 26618866, 36012204]; CGRRF1 (IntAct/BioGRID) [PMID 32296183]; CIP2A (BioGRID) [PMID 33961781]; CKAP4 (BioGRID) [PMID 33961781, 34079125]; CKAP5 (BioGRID) [PMID 33961781]; CLASP2 (BioGRID) [PMID 33961781]; CLCN7 (BioGRID) [PMID 33961781]; CLDN7 (IntAct/BioGRID) [PMID 32296183]; CLN8 (BioGRID) [PMID 23142642]; COG1 (BioGRID) [PMID 33961781]; COG2 (BioGRID) [PMID 33961781]; COG5 (BioGRID) [PMID 33961781]; COG6 (BioGRID) [PMID 33961781]; COG7 (BioGRID) [PMID 33961781].
CYB5B interacts with COIL (BioGRID) [PMID 34079125]; COQ8A (IntAct/BioGRID) [PMID 32707033]; COQ9 (BioGRID) [PMID 27499296]; CORO1C (BioGRID) [PMID 22939629]; COX15 (IntAct/BioGRID) [PMID 29128334]; CPLX4 (IntAct/BioGRID) [PMID 32296183]; CREB3 (BioGRID) [PMID 21516116]; CSE1L (BioGRID) [PMID 26344197, 33961781]; CYB5R1 (BioGRID) [PMID 26344197]; CYB5R3 (BioGRID) [PMID 26344197]; CYCS (BioGRID) [PMID 26344197]; DCUN1D5 (BioGRID) [PMID 33961781]; DET1 (BioGRID) [PMID 37689310]; DHFR2 (BioGRID) [PMID 34079125]; DNAAF5 (BioGRID) [PMID 33961781]; DNAJC5 (BioGRID) [PMID 31536960]; DNM1L (BioGRID) [PMID 33961781]; DPY19L1 (BioGRID) [PMID 33961781]; DUSP22 (BioGRID) [PMID 27432908]; DUSP9 (BioGRID) [PMID 27432908]; EBP (IntAct/BioGRID) [PMID 32296183]; ECPAS (BioGRID) [PMID 33961781]; ELAVL1 (BioGRID) [PMID 19322201]; ELOVL5 (BioGRID) [PMID 34079125]; EMC1 (BioGRID) [PMID 27342126].
CYB5B interacts with EMC10 (BioGRID) [PMID 31536960]; EMC2 (BioGRID) [PMID 27342126, 31536960]; EMC3 (BioGRID) [PMID 31536960]; EMD (BioGRID) [PMID 34079125]; ENO1 (BioGRID) [PMID 22658674]; ERGIC1 (BioGRID) [PMID 34079125]; EVA1B (BioGRID) [PMID 31536960]; FAM209A (IntAct/BioGRID) [PMID 32296183]; FAM210B (IntAct/BioGRID) [PMID 32296183]; FAM241A (BioGRID) [PMID 33961781]; FAS (BioGRID) [PMID 34917906]; FIS1 (BioGRID) [PMID 32877691]; FLVCR1 (BioGRID) [PMID 33961781]; FNDC9 (IntAct/BioGRID) [PMID 32296183]; FOCAD (BioGRID) [PMID 33961781]; FRMD3 (IntAct/BioGRID) [PMID 32296183]; GBF1 (BioGRID) [PMID 33961781]; GDE1 (BioGRID) [PMID 33961781]; GJB5 (IntAct/BioGRID) [PMID 32296183]; GLMN (BioGRID) [PMID 33961781]; GNPAT (BioGRID) [PMID 33961781]; GOLGA5 (BioGRID) [PMID 33961781]; GPR152 (IntAct/BioGRID) [PMID 32296183]; HELLS (BioGRID) [PMID 33961781]; HIP1R (BioGRID) [PMID 33961781].
CYB5B interacts with HLA-B (IntAct) [PMID 17353931]; HNF1A (BIND) [PMID 14988562]; HNF4A (BIND) [PMID 14988562]; HNRNPA1 (BioGRID) [PMID 26344197]; HNRNPA3 (BioGRID) [PMID 26344197]; HNRNPH1 (BioGRID) [PMID 26760575]; HRAS (IntAct) [PMID 30194290]; HSCB (IntAct/BioGRID) [PMID 28380382]; HSD17B11 (BioGRID) [PMID 34079125]; HSDL1 (BioGRID) [PMID 33961781]; HSPA8 (BioGRID) [PMID 32687490]; IGSF9 (IntAct/BioGRID) [PMID 32296183]; INTS1 (BioGRID) [PMID 33961781]; INTS5 (BioGRID) [PMID 33961781]; IPO11 (BioGRID) [PMID 33961781]; ISYNA1 (BioGRID) [PMID 26344197]; KCNK5 (IntAct/BioGRID) [PMID 32296183]; KIAA1586 (BioGRID) [PMID 33961781]; KIR2DL3 (IntAct/BioGRID) [PMID 32296183]; KNTC1 (BioGRID) [PMID 33961781]; KRAS (IntAct/BioGRID) [PMID 30194290]; LMAN1 (BioGRID) [PMID 34079125]; LMNA (BioGRID) [PMID 24623722]; LNPK (BioGRID) [PMID 34079125]; LRBA (BioGRID) [PMID 33961781].
CYB5B interacts with M6PR (BioGRID) [PMID 31536960]; MAPK8 (BioGRID) [PMID 36736316]; MAPT (IntAct) [PMID 35063084]; MARCHF5 (BioGRID) [PMID 32877691]; MARCHF8 (IntAct/BioGRID) [PMID 32296183]; MBOAT7 (BioGRID) [PMID 33961781]; MCAM (BioGRID) [PMID 31536960]; MCC (IntAct) [PMID 17353931]; MCCC2 (BioGRID) [PMID 27499296]; MFF (IntAct/BioGRID) [PMID 32296183]; MFSD14B (IntAct/BioGRID) [PMID 32296183]; MFSD4B (IntAct/BioGRID) [PMID 32296183]; MFSD5 (IntAct/BioGRID) [PMID 32296183]; MLEC (BioGRID) [PMID 31536960]; MLST8 (BioGRID) [PMID 33961781]; MMGT1 (BioGRID) [PMID 27342126]; MOV10 (BioGRID) [PMID 22658674]; MRPL42 (BioGRID) [PMID 22939629]; MTCH1 (BioGRID) [PMID 32877691, 33961781]; MTCH2 (BioGRID) [PMID 32877691, 33961781]; MTDH (IntAct/BioGRID) [PMID 34591612]; MTOR (BioGRID) [PMID 33961781]; MUC1 (IntAct/BioGRID) [PMID 32296183]; MXRA7 (BioGRID) [PMID 31536960]; NCAPD2 (BioGRID) [PMID 33961781].
CYB5B interacts with NCAPD3 (IntAct) [PMID 29028794]; NCAPG (BioGRID) [PMID 33961781]; NCEH1 (BioGRID) [PMID 33961781]; NDUFA12 (BioGRID) [PMID 31536960]; NDUFA4 (BioGRID) [PMID 27499296]; NDUFAF2 (IntAct/BioGRID) [PMID 32296183]; NOP9 (BioGRID) [PMID 33961781]; NPTN (BioGRID) [PMID 31536960]; NR3C1 (BioGRID) [PMID 31182584, 33961781]; NRAS (IntAct/BioGRID) [PMID 30194290]; NXF1 (BioGRID) [PMID 22658674]; OCIAD1 (BioGRID) [PMID 32877691]; ORC5 (BioGRID) [PMID 33961781]; OTULIN (BioGRID) [PMID 33961781]; OTULINL (BioGRID) [PMID 31056421]; P2RY6 (IntAct/BioGRID) [PMID 30833792]; PDS5A (BioGRID) [PMID 33961781]; PDS5B (BioGRID) [PMID 33961781]; PDZK1IP1 (IntAct/BioGRID) [PMID 32296183]; PEX3 (BioGRID) [PMID 34079125]; PGRMC2 (BioGRID) [PMID 31536960]; PHACTR3 (IntAct/BioGRID) [PMID 32296183]; PHB2 (BioGRID) [PMID 26344197, 34079125]; PLAA (BioGRID) [PMID 33961781]; PLPP4 (IntAct/BioGRID) [PMID 32296183].
CYB5B interacts with POMK (BioGRID) [PMID 31536960]; PRAF2 (BioGRID) [PMID 33961781]; PRKCSH (BioGRID) [PMID 31536960]; PRORP (BioGRID) [PMID 33961781]; PUM1 (BioGRID) [PMID 33961781]; QKI (BioGRID) [PMID 33961781]; QSOX1 (BioGRID) [PMID 33961781]; RAB2A (BioGRID) [PMID 34079125]; RAB5C (BioGRID) [PMID 34079125]; RAB9A (BioGRID) [PMID 34079125]; RAC2 (BioGRID) [PMID 31871319]; REEP4 (IntAct/BioGRID) [PMID 32296183]; RETREG3 (IntAct/BioGRID) [PMID 32296183]; RHOA (BioGRID) [PMID 31871319]; RHOC (BioGRID) [PMID 31871319]; RHOG (BioGRID) [PMID 31871319]; RHOT2 (BioGRID) [PMID 32877691]; RNF4 (BioGRID) [PMID 29180619]; RPN1 (BioGRID) [PMID 34079125]; RPN2 (BioGRID) [PMID 34079125]; RTN4 (BioGRID) [PMID 35271311]; SCARB2 (BioGRID) [PMID 31536960]; SCCPDH (BioGRID) [PMID 33961781]; SDHAF4 (IntAct/BioGRID) [PMID 32296183]; SEC31A (BioGRID) [PMID 26344197].
CYB5B interacts with SEC61B (BioGRID) [PMID 32788342, 34079125]; SEC62 (BioGRID) [PMID 34079125]; SGPL1 (BioGRID) [PMID 33961781]; SLC10A6 (IntAct/BioGRID) [PMID 32296183]; SLC16A2 (BioGRID) [PMID 32296183]; SLC30A5 (BioGRID) [PMID 33961781]; SLC39A9 (IntAct/BioGRID) [PMID 32296183]; SLC3A2 (BioGRID) [PMID 31536960]; SLC44A1 (BioGRID) [PMID 33961781]; SMAD4 (BioGRID) [PMID 31932471]; SPARC (BioGRID) [PMID 31536960]; SPNS1 (BioGRID) [PMID 31536960]; SQLE (BioGRID) [PMID 33961781]; SRP14 (BioGRID) [PMID 31536960]; SSR1 (BioGRID) [PMID 34079125]; STOM (IntAct/BioGRID) [PMID 32296183]; STOML2 (BioGRID) [PMID 26344197]; STX1A (IntAct/BioGRID) [PMID 32296183]; STX3 (BioGRID) [PMID 31536960]; SYMPK (BioGRID) [PMID 33961781]; SYNJ2BP (BioGRID) [PMID 31536960]; SYT1 (IntAct/BioGRID) [PMID 32296183]; TAF1 (BIND) [PMID 12808131]; TAP1 (IntAct/BioGRID) [PMID 30833792]; TARBP1 (BioGRID) [PMID 33961781].
CYB5B interacts with TBK1 (BioGRID) [PMID 37506885]; TBRG4 (BioGRID) [PMID 33961781]; TCTN3 (IntAct/BioGRID) [PMID 26638075]; TEX101 (IntAct/BioGRID) [PMID 30097533]; TFRC (BioGRID) [PMID 31536960]; TGOLN2 (BioGRID) [PMID 35696571]; THADA (BioGRID) [PMID 33961781]; THY1 (BioGRID) [PMID 31536960]; TIMELESS (BioGRID) [PMID 33961781]; TMCC3 (BioGRID) [PMID 33961781]; TMEM139 (IntAct/BioGRID) [PMID 32296183]; TMEM165 (BioGRID) [PMID 31536960]; TMEM192 (BioGRID) [PMID 33545068]; TMEM216 (IntAct/BioGRID) [PMID 26638075]; TMEM237 (IntAct/BioGRID) [PMID 32296183]; TMEM35A (IntAct/BioGRID) [PMID 32296183]; TMEM38B (BioGRID) [PMID 33961781]; TMEM41A (IntAct/BioGRID) [PMID 32296183]; TMEM86B (IntAct/BioGRID) [PMID 32296183]; TMT1A (BioGRID) [PMID 34079125]; TMX1 (BioGRID) [PMID 31536960]; TMX3 (BioGRID) [PMID 31536960]; TNPO2 (BioGRID) [PMID 33961781]; TNPO3 (BioGRID) [PMID 33961781]; TOMM20 (IntAct/BioGRID) [PMID 29568061].
CYB5B interacts with TOR1AIP2 (BioGRID) [PMID 31536960]; TRAF6 (IntAct) [PMID 17353931]; TRIM37 (BioGRID) [PMID 33194618]; TRIM67 (BioGRID) [PMID 36215168]; TSC2 (BioGRID) [PMID 33961781]; TSR1 (BioGRID) [PMID 26344197]; UCHL5 (BioGRID) [PMID 21800051]; UQCRFS1 (BioGRID) [PMID 26344197]; UQCRH (BioGRID) [PMID 31536960]; USP11 (BioGRID) [PMID 36490346]; USP22 (BioGRID) [PMID 33961781]; USP24 (BioGRID) [PMID 33961781]; UTP20 (BioGRID) [PMID 33961781]; VARS1 (BioGRID) [PMID 26344197]; VCP (BioGRID) [PMID 35562734]; VIRMA (BioGRID) [PMID 29507755]; VPS8 (BioGRID) [PMID 33961781]; WSB2 (BioGRID) [PMID 37689310]; XPO4 (BioGRID) [PMID 33961781]; XPO6 (BioGRID) [PMID 33961781]; XPO7 (BioGRID) [PMID 33961781]; ZRANB1 (BioGRID) [PMID 35944360]; ZW10 (BioGRID) [PMID 33961781].